# autoimmune polyendocrine syndrome type 1

Organism: Homo sapiens
Source: DISEASES (Jensen lab), knowledge channel; confidence from 1 to 5

An autoimmune polyendocrine syndrome that is inherited in an autosomal recessive fashion, which is characterized by abnormal functioning of the immune system that causes auto-reactivity against endocrine organs.

Genes annotated directly (1):
- AIRE (autoimmune regulator): confidence 5, MedlinePlus

Identifier: DOID:0050167
Synonyms: APS1; APS I; APS type 1; autoimmune polyendocrine syndrome type I, with or without reversible metaphyseal dysplasia; autoimmune polyendocrinopathy-candidiasis-ectodermal dystrophy; autoimmune polyendocrinopathy syndrome type 1
Parent terms: is a autoimmune polyendocrine syndrome
